Set: plod2
Species: Homo sapiens
Database: Harmonizome dataset GeneRIF Biological Term Annotations
Description: procollagen-lysine, 2-oxoglutarate 5-dioxygenase 2. The protein encoded by this gene is a membrane-bound homodimeric enzyme that is localized to the cisternae of the rough endoplasmic reticulum. The enzyme (cofactors iron and ascorbate) catalyzes the hydroxylation of lysyl residues in collagen-like peptides. The resultant hydroxylysyl groups are attachment sites for carbohydrates in collagen and thus are critical for the stability of intermolecular crosslinks. Some patients with Ehlers-Danlos syndrome type VIB have deficiencies in lysyl hydroxylase activity. Mutations in the coding region of this gene are associated with Bruck syndrome. Alternative splicing results in multiple transcript variants encoding different isoforms. [provided by RefSeq, Jul 2008] (NCBI Entrez Gene Database, 5352)
Set type: biological term
Association: gene-biological term associations from literature-supported statements describing functions of genes
Measurement: association by literature curation

Genes (4):
HIF1A P4HA1 P4HA2 PLOD2
